# PAX3

Organism: Homo sapiens
Source: Harmonizome dataset ChEA Transcription Factor Targets
Set type: transcription factor
Association: target gene-transcription factor associations from low-throughput or high-throughput transcription factor functional studies
Measurement: association by data aggregation

paired box 3. This gene is a member of the paired box (PAX) family of transcription factors. Members of the PAX family typically contain a paired box domain and a paired-type homeodomain. These genes play critical roles during fetal development. Mutations in paired box gene 3 are associated with Waardenburg syndrome, craniofacial-deafness-hand syndrome, and alveolar rhabdomyosarcoma. The translocation t(2;13)(q35;q14), which represents a fusion between PAX3 and the forkhead gene, is a frequent finding in alveolar rhabdomyosarcoma. Alternative splicing results in transcripts encoding isoforms with different C-termini. [provided by RefSeq, Jul 2008] (NCBI Entrez Gene Database, 5077)

Genes (1061):
CSMD3, RRAGC, PCSK2, RASA3, HEBP2, CIMIP1, HMGA2, TMEM131, ZNF107, ALOX5AP, TOMM7, RNF213, SNRNP40, INVS, COLQ, CABLES1, ZMYND8, CCR6, MAGI2, FBXO42, ECI2, SLC38A1, DPH6, CTNNBL1, SPTSSB,
SMC3, RGS21, RGS3, NAV2, CCDC3, TANK, APOB, FGFR2, KCTD2, C6, SSTR1, FBXL7, POFUT3, KCND3, RNF144A, NXPH1, CIBAR2, PRSS23, TLE6, TSHZ3, POU3F1, DIS3L, RAD18, SLC26A7, PTHLH,
CCDC198, ATAD1, CHRNB3, H3-3A, GRIP1, GABRG3, MBTPS2, TRAK2, GFRAL, THSD4, ADAM28, DDIT4L, HSPG2, FIGN, RORA, RUNX1, SGMS1, NUP35, ZNF365, CHMP2B, CYLC2, KHDRBS3, IGFBPL1, PDP1, TXNIP,
NR2F1, GBE1, SHROOM4, ANK2, GOLGA7, FAM20A, RNF150, DRD1, ATL2, FAM110B, CLXN, STK32B, PRICKLE2, BMP2K, ADGRG6, LIMD1, NAV3, NSUN3, PDE5A, RDX, ZPLD1, LDLR, CBLN2, SLC25A26, MN1,
MAML3, MED27, IGF2BP2-AS1, NFKBIZ, CLIP1, GNAI1, MAGEA5P, NUP160, CCNI, NMBR, ODAD2, POMT2, ICOS, TENT5A, SPCS3, ZNF217, MSI2, DIAPH3, ZEB2, ETV5, TMEM131L, STARD13, G3BP1, GPR135, NTSR1,
EXO1, CAB39, PTPRR, MRPS33, LRRC3B, WNT5B, ODF4, CADM1, FAM47B, ACSS3, GPR137B, LNX1, RUNX2, WDR31, C10orf71, KCNMB2, WDR11, CTAGE1, DUSP22, IMPG2, CD9, GCOM1, STX11, RNF112, MOGAT1,
PTGFRN, PELO, QKI, LRRN2, TMPRSS15, LRCH1, AP3B1, ELMO1, ROBO2, PLXDC2, OFCC1, ANKRD20A3P, CT55, DAPK1, SETD7, PEMT, TBC1D22A, DRC9, PDZRN3, CFAP299, NLGN4X, POT1, TLE3, OTUD7A, NUP210,
GPR63, PPARGC1A, ATRN, PIPOX, RPS12, IMPG1, KIF13A, ZFPM2, PIM1, ZIC1, EYA1, ITGB1, ARFIP1, TEX36, FYN, SLC24A3, EDEM1, FOCAD, GK, NLGN1, SLC7A7, KHDC4, MCC, CD28, ZC3H8,
GLB1L2, ZCCHC7, GOLM2, TFCP2, CCDC190, PPIAL4A, ADAR, OR5K2, SPP2, SLC4A10, COX7A2L, CREG2, NCK1, GUCA1A, DOCK10, EPC1, NOSTRIN, BCKDHB, NRK, CSRP3, SLC16A10, TENM4, RERGL, P2RY1, AUTS2,
QSOX1, HSD3B1, DHFR, ZNF385D, MTIF3, HIVEP1, OLIG1, CARD11, UGT2A2, LIPC, SLF2, C8orf34, MAGEB6, DMRT2, ADARB2, PCDHB14, TES, PLCXD2, JAKMIP2, GRAMD2B, R3HCC1L, ITGB8, ARID4B, UBL7, MAP2K6,
EPHB2, SULF2, RPS6KA3, STX16, IL4R, SCARA5, SOX14, ZSWIM2, NETO1, BLID, IFNG, DDX1, KIAA0825, TMEM260, MTUS2, GADL1, PPP1R3B, SLC10A2, NHS, RASA1, SIPA1L1, ASCC3, TEKT3, MEIS1, HMCN1,
ARHGAP42, SLC25A28, PPDPFL, PLD5, ZNF568, SEL1L, PRKCE, STK24, P2RX6, OTP, GDAP1L1, LMO1, RTP4, MXRA5, ZNF804A, DACT1, KLHL1, NANOS1, CCDC140, CDON, HLX, RIC1, ABCC1, DARS1, SP8,
EDAR, STAG1, WBP1L, MFHAS1, HSF2BP, USP12, MEGF10, ZMIZ1, NR2F2, TGIF1, ZNF835, GRTP1, TBL1XR1, CACNB2, ARGLU1, BMP10, TLX3, ITGA10, EYA2, ANXA10, TMC3, ETS1, RTL8B, SLC27A6, ARHGAP26,
DPY19L2, VGLL3, HPSE2, PIWIL4, FLRT2, KLF4, JAKMIP1, MAIP1, PROX1, PITPNM3, TUT7, UNC5D, ENAH, SSH2, KCNH7, LRRFIP2, TNRC18, EBF1, PPFIA2, SPHKAP, PFN2, LAPTM4B, COX10, NLRP1, VLDLR,
VAV3, SDC3, MYF6, TMEFF2, DDHD1, TNFAIP3, NT5C2, STC2, NHLH1, CNBD1, FOXD1, FOXO1, ACTRT1, IFI16, EPHA7, SPTSSA, SYNDIG1, KDR, SCIN, TBC1D19, COG2, CRBN, XRN1, NHEJ1, ATP5PF,
VAPA, ARID1A, LRRTM3, PRKG1, GALNT17, ITPR1, CLEC14A, POU3F3, CRISP1, KIZ, POU1F1, EFNB2, RASAL2, GNRHR, TLR4, IL20RB, LINC02914, NPTX2, FAM107A, MEOX2, AP1S2, PIK3R1, ADGRL3, ZNF331, DPP6,
KCNA4, LINC01559, ARL4C, EEF2K, MAK16, FHL2, ADGRB2, TEX13A, CDH9, TENM2, TGFBR3, STIM2, SGO1, OR1C1, SYT7, PTCD2, SYNM, NOG, NEBL, MAP3K2, GPATCH2L, TRIML1, TAF8, PKP1, SHCBP1,
TRIO, BTBD9, SPATA31B1P, TLN2, LAMC1, MED13L, ZHX2, SUPT3H, LMO4, TRAM2, CCDC80, NINJ2, RNF216, ZC3H15, ZDHHC14, MIS18A, MARCKS, ADGRB3, ORC2, FGFR4, GP6, TOM1, TOX2, MSRB2, PCDH7,
POU4F1, GTF3A, ANKS1A, MIR99AHG, ASB3, CADM2, NAV1, DLG5, MYO3B, WSB1, VRK2, ADGRL4, GSDMC, ADCY9, ECPAS, SPINT2, IGFBP4, PSMB7, DOCK8, TREM2, NFIA, TMEM18, TAFA5, RPRM, SEMA3C,
SLC10A7, HAS2, INPP5A, CNBD2, EYA4, CDK6, PSD4, TNFSF15, GMPR, FMN1, DPP10, C5orf15, REPS1, KCNIP4, PLXNA2, SOX6, RAB3IP, BCHE, OPCML, BAGE, CCER1, PACRG, ST6GAL2, KCNB2, ARHGAP11B,
MYO16, CDH3, LDLRAD3, PID1, XCL2, DAB2IP, WWOX, RUNX1T1, MAP2K5, RCHY1, PXDN, ANGPT1, CST11, LRATD1, CRTAM, PRUNE2, CDH13, KIRREL3, MPP2, SLC6A15, SCARB1, ADAMTSL1, ALOX15, CSTF2T, FGF10,
EPHA4, SETBP1, ZNF704, PON1, ZNF608, SLCO4C1, ALCAM, ADRA2C, IL17RD, CDH7, MDGA2, IRAK1BP1, ARMC3, BCAR3, MRPL13, RGMB, ARHGAP15, PTGIS, ROBO1, ZNF462, PSME4, NOSIP, NFIB, TSC22D2, PLAT,
EHHADH, KSR2, BASP1, TOX, HCK, IMMP2L, HS1BP3, NPR3, TCF7L2, CA10, DYRK2, GALC, NELL1, GRM3, FDX1, CAMK2D, ENC1, MB21D2, KBTBD8, STAG3L4, HTR1E, C4orf33, CTNNA3, GPRC5A, MAP3K7,
SNX29, FBXO31, NSMCE4A, RAD51B, CCDC18, GADD45A, TMEM74, UBC, VTCN1, CLDN23, ABTB2, PPARG, EFNA5, FLVCR2, LRRC61, ERO1A, MEX3B, TMTC1, WDR1, PTPRT, GRIA3, MATN2, CEP350, SPN, PTPRD,
GBF1, PKN2, FOXF1, RAB38, CELF4, BMP2, ENPEP, ZNF75D, PDE4D, TRIM33, GPR107, KLHL13, LRRC4C, KIF2B, CHST8, GUCY1A2, MAGEB18, MEOX1, NDFIP2, BTN3A1, LRATD2, VAX1, ABAT, SLC16A2, APP,
CDCA7, NEDD4L, PRIM2, ASTN2, ERRFI1, ITGBL1, ABI3BP, IZUMO2, RYR3, H1-2, SYN3, SEMA6A, DGKB, XRCC4, GNAL, CRX, HMGB1P1, CDH5, REV1, UACA, PARD3, PCDH20, MYO18B, FAM124B, UBE2G2,
HECA, SNN, FGGY, CBFA2T3, SHB, GK2, MAP1B, ATP8A2, CLLU1, MSX2, KLF7, SGTA, ZNF57, SMARCA2, CAAP1, NFATC4, MTMR7, COL25A1, CHODL, IRX1, PKD1L2, CD55, WEE1, MRTO4, PPP1R16B,
NECTIN1, CBLB, ITPKB, WARS1, P3H2, THAP12, UQCRFS1, CCDC180, PCDH17, SMIM15, SEPSECS, LRFN5, MAOA, LINC02694, CTLA4, CXCR4, GRIFIN, DOK5, LOXL1, DPYD, C10orf53, SPRY1, ZNF334, FRY, RASSF4,
ALDH1A3, RCSD1, IGF1R, CAVIN3, GOT2, SLC27A2, ASIC2, DAB1, CRYBA4, PITX2, ARMH4, F12, LINC01587, CPA5, PPM1H, DKK2, VASH2, PDE1A, STUM, VEGFC, CHD7, RBMS3, MACROH2A1, MTPAP, TRPM3,
PBK, DNM3, MPPED2, LIMCH1, MET, ADAMTS15, TMEM61, ZEB1, IRS1, PDE10A, DSEL, ZFHX4, IRF8, SLC45A1, SPRR2B, BCAS1, THBS2, CCDC83, ELAPOR2, NAA11, RELN, FRG1, SLC35B3, TLE1, NEK7,
MYOD1, SLX4IP, MPDZ, OPRM1, SEC24D, PREX1, RHOBTB1, IQCH, ADAMTS14, FAM170A, ELAVL2, CDH8, GALR1, GPHN, ANKRD13A, TMEM123, RXYLT1, KANK2, ZNF555, CALCR, DCAF17, PLXDC1, ADRA1D, CGN, MAD2L1,
SCG2, RNF220, ASS1, TRPC4, SYDE2, DPH5, DST, TNS3, SCFD2, CDH4, CHST9, ZNF536, RALYL, HAO2, MCTP2, PRRX1, NFE2L3, NCOR2, FGF8, CTR9, SPAG6, PDGFC, INTU, PALMD, NRP2,
ERICH1, MTHFSD, PTS, CHST11, SLC35F1, VCAM1, CELF2, CCDC171, PARN, SPANXN2, CCDC170, PRKX, ERBB4, OSTN, GALNT13, BCOR, PRKCA, CEP128, STPG1, PPHLN1, PRR23E, SPRED2, PSMD1, HTATIP2, MEIOB,
COL22A1, FST, KIF26B, TOX3, PLK2, CADPS, FNBP1, PALM2AKAP2, CITED2, MFSD2A, SAXO6, CHL1, LYPLAL1, MME, TMEM132D, PICALM, ADAMTS16, HSBP1, ZNF703, SLC38A9, MID1IP1, RFX6, CLASP1, ELP1, CGA,
RGS9, BCL11A, LARGE1, PKHD1, TPK1, WDR70, SS18, TBCD, SULF1, MAGEC3, ITSN2, NALF1, ST8SIA1, KCNRG, NR5A2, KCNMA1, COXFA4, CDYL, ACOX3, KICS2, BBS9, CTU1, RSU1, CTTNBP2NL, BMP5,
ATAD2B, ACTL7B, CDH11, LMO3, CCNT1, BARX2, PARD3B, NRG1, RPL10L, EDNRB, SPAG17, PDE3A, TTI1, TOM1L1, ZNF648, FZD8, PPP1R9A, AMY1A, NEURL2, GRID2, FOXA2, HSD17B7, SLC38A11, TGFB2, CHSY1,
RAB30, KIAA1217, ARRB1, GRIN2B, DYNC1LI2, TCERG1L, CDH12, PCSK6, HDAC9, ZNF512, SNX18, SH3GLB1, NAALADL2, PCGF5, INPP4B, MAP3K8, SGPP2, FCRLB, TBC1D2B, NCS1, WDR44, PODXL, ANTXR2, KIAA1549L, PDE4DIP,
PLCL1, SASH1, PSMG3, SVIL, BHLHE40, FOXN2, GPR61, COL21A1, DCLK1, THG1L, PKP4, THSD7A, POTEB, FOXG1, CAND1, AOPEP, SNTG1, ACER3, UBE2E2, GRIK2, EEA1, RUFY2, APBB2, EPAS1, FOXL1,
PCNX1, CPD, RBP2, BMERB1, FRMD4A, ARRDC3, CACNA1E, NEDD1, MMP3, PPARA, GDF10, ATP11B, PRR5, COL28A1, LRIG3, DOCK5, KLHL42, LRP1B, ZBTB20, BMP7, CDH19, APBA1, SUDS3, MAB21L1, FAM163A,
FAM89A, ANK3, TCHH, TOE1, RAPGEF1, SLITRK5, KCNC2, TTN, SRRM4, PCDH15, RGMA, USP29, IRAK3, STXBP6, SUCLG2, JADE1, FIGLA, ARL5B, CABCOCO1, PRKAG2, PRDM12, LRRFIP1, NR4A2, NUDT12, MAF,
MAGI1, DMRTA2, ACVR2A, OR10W1, NTF3, SUMF1, HS3ST3B1, SORCS1, LYN, TAFA2, ADGRL2, SLC46A3, SOX5, FAT4, FLNB, FSCB, WSCD1, PDCD6IP, PXDNL, ADRA2A, SH3PXD2B, BHLHE22, SYT2, KLRG1, RXRG,
ZNF483, SEMA3D, TBC1D23, RHBDD1, FAM81A, CLMN, COPS8, CDK14, ARID5B, BRINP1, ACKR3, MYCN, FAM169BP, PEX5L, TSPAN16, GADD45G, ENOX1, OSBPL2, RXFP2, USP3, HDAC5, SELENOP, PCDH10, FAR2, CEP152,
TMC1, PPCDC, GAS1, LUZP2, N4BP1, SATB2, ERC2, STK32A, TMCO4, CAMK1G, BAALC

Link: http://www.ncbi.nlm.nih.gov/gene/5077
